# scatter factor/hepatocyte growth factor signaling pathway

Organism: Rattus norvegicus
Source: Rat Genome Database Pathway Ontology annotations
Evidence codes: IMP mutant phenotype; ISO sequence orthology

Scatter factor/hepatocyte growth factor signaling impacts on various biological processes such as proliferation and survival, morphogenesis and motility. SF/HGF and its receptor c-Met have also been implicated in tumor growth and angiogenesis.

Genes annotated directly (11):
- Cbl (Cbl proto-oncogene): ISO PMID:18175071
- Crkl (CRK like proto-oncogene, adaptor protein): ISO PMID:14685170
- Gab1 (GRB2-associated binding protein 1): ISO PMID:14685170; ISO PMID:18175071
- Grb2 (growth factor receptor bound protein 2): ISO PMID:14685170; ISO PMID:18175071
- Hgf (hepatocyte growth factor): ISO PMID:14685170; ISO PMID:18175071
- Met (MET proto-oncogene, receptor tyrosine kinase): IMP PMID:17065554; ISO PMID:14685170; ISO PMID:18175071
- Pik3r1 (phosphoinositide-3-kinase regulatory subunit 1): ISO PMID:14685170; ISO PMID:18175071
- Plcg1 (phospholipase C, gamma 1): ISO PMID:14685170; ISO PMID:18175071
- Ptpn11 (protein tyrosine phosphatase, non-receptor type 11): ISO PMID:14685170; ISO PMID:18175071
- Shc1 (SHC adaptor protein 1): ISO PMID:14685170; ISO PMID:18175071
- Src (SRC proto-oncogene, non-receptor tyrosine kinase): ISO PMID:14685170; ISO PMID:18175071

Identifier: PW:0000578
Parent terms: is a growth factor signaling pathway
Child terms with annotated genes: altered scatter factor/hepatocyte growth factor signaling pathway (1)
